GO term: co-transcriptional lncRNA 3' end processing, cleavage and polyadenylation pathway
Species: Homo sapiens
Database: Gene Ontology annotations
Description: Any process involved in transcription termination-coupled 3' processing of RNA polymerase II lncRNA transcripts by the 3' end cleavage and addition of a poly(A) tail.
Identifier: GO:0180034
Parent terms: is a co-transcriptional RNA 3'-end processing, cleavage and polyadenylation pathway; is a lncRNA processing
Aspect: biological process
Evidence codes: IMP mutant phenotype

Genes annotated directly (1):
- ZCCHC8 (zinc finger CCHC-type containing 8): involved in, IMP PMID:31488579
